hsa-miR-1260b
Homo sapiens, Harmonizome dataset TargetScan Predicted Conserved microRNA Targets

Link: http://www.targetscan.org/cgi-bin/targetscan/vert_70/targetscan.cgi?mirg=hsa-miR-1260b
Set type: microRNA
Association: target gene-microRNA associations predicted using conserved miRNA seed sequences
Measurement: association by computational motif search

Genes (291):
MSTO1 SLC30A5 CSNK2B ZBTB6 TARDBP ATF6B NT5C2 OTX1 SEMA3A CAP1 CYTIP CSRNP2 AK2 IL36RN KMT2B PRDM4 PGM5 PPP1R8 PTBP2 TAOK2 CD8A ZNF629 GDI1 GJA5 VAMP1
TDRD9 SLA2 LHFPL1 HM13 TAF5L WNT10B POGZ ERG28 UNC13C PLCXD3 EMX1 HMX2 TLCD2 FAM228A CCDC93 PYM1 RNF41 PTPRU GPKOW DNAJB1 CNKSR2 RNF146 FGF12 POU3F1 CDK17
TSC22D2 BORCS6 DENND1A ZBTB46 LIMD2 PLEK DBN1 KCNIP1 FOXM1 ZHX2 SLC16A3 KNCN XKR6 ASH1L ABTB3 RNF121 PTPN11 XPR1 LARP1B ELK1 RPS6KA3 CHRM1 ETS2 SBNO1 LINC01600
TMEM178B U2SURP KLHDC7A SP6 NCOR2 SUFU HOXB5 MYORG LRRTM4 RACGAP1 RELT CDC42BPA WDR82 SCD VPS4A RSRP1 CC2D1B SORT1 CALU GNPNAT1 GDNF TSPOAP1 TIMM17A N4BP3 SHE
FAM120C PHETA2 SH3BP5 GLP1R SRGAP3 MED13L STMN4 CCDC117 LHX1 RTL6 PRCD ETV1 AMBRA1 PTGFRN WTAP UBTF HES7 UBE2E1 DLG2 LAMC2 ATP2B1 NUMA1 RXFP3 SURF4 JPH2
GAB2 CCR5 MMP16 ZNF48 FXR1 RNF123 NEXMIF TAF15 ZFHX2 APBB2 RAB42 ZNF740 ASIC2 FZD4 C6orf132 WWC3 ZNF781 KDM4A SUPT4H1 AP3M1 NRXN2 ETS1 CLMN ZNF260 ATP8B1
MGLL KPNA6 SEMA4F PIP5K1A ZNF559 BBC3 CENPP SMOC1 ERLIN1 BSDC1 ZNF780B ZNF814 HOXB9 ZNF594 SYT7 FAM110D CRKL CUL2 EFNB1 DHRS7B TSC22D4 PER1 PDXK ST3GAL3 ARL3
DUSP16 PRKACA RTL10 COL1A1 HAS3 DPYSL3 ZNF844 ZNF541 SLC38A12 KLHL24 FXR2 GATAD2B RXRA ZNF428 DCLK1 KCTD12 ZNF763 SREBF2 SLA SLC31A1 TBX4 LHFPL4 TFB1M MAPRE2 DCAF7
TCF20 CD83 TOR1AIP2 NPAS4 HOXC10 SRRM2 TNPO3 AGPS GREM2 PIGK SCRN1 RND2 PI4KB AFF3 KDM6B KMT2D GRB2 RBMS2 PTPN3 AGO1 SMARCD1 ZNF385A DIXDC1 MMP15 ANP32A
SFN SYNM ILF3 SESTD1 LRRC55 IGF2BP1 DDX27 ENAH ELAVL3 CDK16 GAB1 PRKCA USP27X SMYD4 PHF21A FASN ATXN7L3 SRSF1 STAG2 IPPK FBXL19 NEUROG2 RAPGEFL1 DCBLD2 PGP
INO80D STK35 OPA3 B3GALNT2 AFF4 COLGALT2 HS2ST1 GPR173 TAL1 MYO5B NAV1 PIANP ELK4 HOXB13 RAP2B MIR1915HG ELL2 DCAF11 SIK2 WIZ CNOT6L MLLT6 GJB4 FLT1 NFIB
ANTXR2 LPGAT1 BTRC CUX1 PLXNA1 MEX3A VANGL1 SF3B3 SOX12 TNRC6B ZFP3 NFIX NPTX1 CCDC97 GABRA4 MXD4
